Organism: Homo sapiens
Source: Harmonizome dataset Pathway Commons Protein-Protein Interactions
Set type: interacting protein
Association: protein-protein associations from low-throughput or high-throughput protein-protein interaction data
Measurement: association by data aggregation

Genes (1109):
LAS1L, EIF4G2, THOC1, RALY, EXOSC6, SHROOM2, ATM, PKMYT1, CPSF4, SRP19, ACTR1A, ZCCHC8, NEK9, DDX3X, INSR, EIF4A1, SLC25A6, GSK3B, PCBP1, ABCF3, CCT5, LRRC40, MTA3, CCDC6, USP10,
VRK1, AHRR, PSMC3, DCTPP1, DPF2, NELFA, ORC2, ARHGEF1, PELO, ROCK2, R3HDM2, RPS6KA2, RBM14, RBM17, U2AF1, BCAS2, PTK2B, AMOT, PATJ, RPS6KB2, RPS13, THOC2, ADK, PSMD2, STK16,
LIMK2, SFPQ, ADCK1, RTCB, DCK, GAK, PIP4K2C, AP2A1, CPSF2, FGFR1, EXOC2, SNRPB2, RBM15, TEC, CCNT1, SFI1, KSR1, BCL7C, F2RL2, NRG1, MAP2K7, HIC2, UMPS, MAPK15, RPS6KA6,
TTK, SORBS2, NEK11, UPF1, MLKL, SENP3, CSNK1A1, GOLGB1, PBRM1, NELFB, TUBB3, MYBBP1A, UBN1, RPL4, ATP5F1B, SNRPD3, GRIP1, PPP2R1B, CDK16, PKN2, EXOC4, TNFAIP2, CNOT1, CCNH, RPL24,
CHD7, HNRNPA1, CDC5L, DNM1L, SMARCB1, IK, CNTROB, PICALM, PRKCB, WRNIP1, SRGAP2, EPHA7, NCKAP1, PKN1, PTPN13, EIF2AK4, BUB1B, INTS6, PKP2, HIP1R, HNRNPR, COPS6, PRPF3, MTOR, NR2C2,
SHKBP1, PRKCE, TRIM28, TNRC6B, CAND1, CLK1, DDR1, PRKCG, ACOX3, RFC3, MAPK9, EPPK1, ATP5F1C, WDR18, ARGLU1, HCK, YWHAE, CEP85, ROCK1, NCOR2, ZC3HC1, CAMK2G, KPNB1, CKAP5, LRRK1,
TARDBP, NUCLEOLIN, RPL23A, DMAP1, ATF2, COPB2, CAMK2D, KIF27, NCAPH, SEC31B, MORF4L1, GEMIN4, SYNCRIP, NSUN5, CCNB1, CCT3, DCTN2, RFC5, MAST2, GTF3C3, RICTOR, FES, FEN1, PLEKHA7, TANK,
BAD, ABLIM1, ARFGEF2, CARD10, YWHAQ, TAF15, CDC23, DDX41, GTF3C5, ITPK1, GSDME, MAGI1, PRKAB2, KIAA1549, NCAPG, HNRNPU, TMX1, ACIN1, NINL, ABL2, DMTN, GNAS, RING1, KIF11, UBC,
BLTP3B, RPLP0, CAMKK1, FASN, TRUB1, CRTC1, COQ8A, KIF23, SRSF2, SCAF8, SNRNP70, PURA, ABCF1, NADK, GULP1, SRSF3, DTYMK, SEH1L, AQR, HLTF, TSG101, THAP1, PRPF6, HDAC2, RIF1,
PWP1, HELLS, TANC2, TBC1D4, LUC7L2, STAT3, INTS3, DDX21, MAP4K5, MYH9, DCTN1, SRSF1, CSNK2A2, PUM1, RAC1, RAD21, MED4, KNL1, STAG2, TUBGCP4, PKN3, TAOK1, SRSF7, PRKCI, DDX42,
GFPT1, DIAPH3, SUGT1, ANAPC7, JCAD, NCOR1, HSPA5, SETX, STK3, EPS8L2, EIF3G, THRAP3, CTNND1, CLASP2, NOLC1, SNW1, MPP2, AP2B1, ARAP1, NOTCH1, CAMK2A, ACVR1, RPS18, HSPD1, HNF4A,
CLASP1, VIPAS39, SRSF4, EXOSC10, MIPOL1, RASSF8, TUFM, ZFP36L2, DEPDC7, SRP68, MAP7, HTATSF1, DYRK1A, PPM1H, JAK1, OXSR1, SSX2IP, STMN4, PTK2, LMNA, GATAD2B, SSH1, SRP54, DSP, CSTF3,
ATP5F1A, PPP2R5D, KHDRBS1, RUVBL2, HDAC7, SUMO1, NUF2, PSMC4, RADIL, MAP2K4, CEP192, FGR, DYNC1LI2, ANAPC5, HAUS7, ACTB, ORC3, ANXA7, TTN, DOCK5, NUP155, MED16, SEC23B, PDLIM7, UBE2Q1,
EXOC3, AHNAK, SNRNP40, AP2M1, SORBS1, EPHA2, STMN1, HNRNPK, SRSF5, KIF2C, INTS12, VPS51, COPS3, DOK1, CDK9, RPL19, SRSF6, TNIK, GPS2, CDC20, XRCC6, ABL1, GRAMD1A, PPFIA1, UNC45A,
KIAA0930, EIF3B, HDAC5, EIF2AK1, TERF1, SRP72, SACK1A, CYLD, MPDZ, PAK1, PXN, CCT4, IQGAP1, NUP37, NTRK1, CTTN, ALPK3, LRWD1, POLR3D, HGS, MAGEE2, RACGAP1, PNN, EXOC7, SF3B2,
DNAJC13, ATR, ANP32A, ZNF638, RIOK1, DHX9, TUBG1, IPO9, CCT7, BRD2, AZI2, UBE2N, GAPDH, DENND1A, CNOT3, CAMKK2, PABPC1, BZW1, CAD, DOCK8, PTBP3, RCOR1, ATAD3B, RFC4, LIMS1,
CDK17, USP24, CCT6A, RBBP7, RPL31, C1QBP, SPTAN1, USP39, YWHAH, ATRX, ANLN, PSMC1, FER, HSP90AA1, MSH6, PSTPIP2, SMARCA2, DDX6, EHD4, CTNNA1, RNF32-DT, RPL13, SMARCA5, BTAF1, MTA2,
PELP1, ACVR1B, CAPG, GATAD2A, INTS8, ACTL6A, NCK2, MARK1, MAP2K2, SNX2, SRRM1, PTPN14, HECW2, MTMR12, PKP4, LENG9, VPS33B, DDX46, IRS2, CHD3, CDK1, KLC3, RFC2, OLA1, CPNE3,
ELAVL1, SPEN, TRIP13, EIF2S2, USP54, RBBP5, TBC1D22A, LYN, SMARCD1, KIF1B, AP1B1, PFKM, KLC2, BRIX1, BABAM1, G3BP1, SEC16A, KIF21A, ACTG1, ACVR2B, AMPD2, CHEK1, SMCHD1, ELP1, LRRC1,
CSNK1D, AFF4, ACTA1, PRKCA, CPSF3, PLEKHA1, TUBA4A, EIF4ENIF1, LIMD1, SHROOM3, SART1, RBBP4, CDK12, NDC80, PSMD11, PDPK1, NELFCD, ILF3, EIF3E, SMN2, PRKD2, MTREX, HBS1L, TSC1, CGN,
YY1, DYNC1LI1, MAPK14, EIF3I, PPFIBP1, BMPR1A, UPF2, BRD8, NR2F6, BUB1, NF1, CPVL, CEP170B, RBM7, PPP1R13B, NUP107, EIF3J, PLK4, USO1, SFN, GIGYF1, TMEM94, EPHB3, CSE1L, SEPTIN9,
INTS13, CNOT12, ELF2, TNK1, HRNR, PCF11, SSUH2, CSK, SNRNP200, CCDC85C, CSNK2B, MAST3, AFG2B, LDLRAP1, GTPBP4, PARP1, ITGB5, SRPK2, TGFBR1, ZBTB7C, TNFRSF14, NBN, NPM1, PSMC5, NQO2,
DDX47, ERCC1, TNPO1, NIPBL, API5, SYMPK, CHD1L, SIN3A, BTK, GAPVD1, RNF2, SACK1B, SAMD4B, EDC3, RBM10, GRB2, GMPS, KIF5B, INPPL1, TPR, CSNK1G1, SPICE1, SQSTM1, TAF5L, ERCC6L,
SREK1, SF3A3, CDKN2AIP, GTF2I, WDR33, LUZP1, CSNK1E, PSMC2, FAF1, PARVB, MAP3K4, ACTA2, DDX39A, NOTCH2, HNRNPA2B1, TRIM32, RPS3, EIF2S1, NME7, KDM1A, DYNC1H1, MAD1L1, NONO, SND1, PTBP2,
NLK, C2CD5, SUPT16H, SEC24C, SF3A2, GIGYF2, SYK, AGAP3, TUBA1C, PRPF40A, METTL13, TIAM1, EIF4A3, TUBA3E, VAMP8, PI4KB, FUS, CDK5, NFKB2, PIK3C2A, PHGDH, ARID1A, ETF1, DDX17, RPS25,
CSNK1G3, CPSF7, NSF, SMC4, TUBB, MELK, DOCK2, AKT1S1, SNX12, SEC23A, KTI12, PSMC6, BRD4, LRRC47, MBD3, AAK1, BCAR1, TJP1, TLN1, PLK1, SHOC2, GTPBP1, PIK3R4, RASAL2, CYFIP2,
EDC4, AKAP8, CRTC2, MAP2K3, POLR3E, PSMD12, PHKG2, CAMK2B, CRTC3, CBL, TPD52L1, CDK3, HDLBP, TAOK3, RANBP2, ACTC1, RAD50, EHMT1, MORF4L2, GNB3, DOCK1, PARVA, HDAC4, INTS1, FYN,
MRE11, SMARCAD1, CAPZA1, FOXO3, RPS19, HNRNPA3, PRP4K, SRPK1, CDK13, DLST, BRD7, MAP3K3, MED12L, MYO15B, NAV1, HSP90AB1, LATS2, G3BP2, RNF130, NUDT21, BMP2K, R3HDM1, TP53BP2, MATR3, AMOTL1,
CDK2, SF3B3, PUF60, PRKAG1, HNRNPD, HNRNPAB, EXO1, MAP3K11, IPO5, VASP, MARK3, MNAT1, CSNK1A1L, FANCD2, DENND4A, USP48, VPS33A, BUB3, FUBP1, EWSR1, NUP93, FUBP3, ANAPC1, MAP4K2, NUP153,
RIPK2, TUBA1B, GARRE1, AURKB, ENAH, FIP1L1, CEP250, PCNT, NFIC, TOX4, LZTS2, ALDOA, XPO5, ARCN1, BAZ1A, IPO7, SMC1A, VIM, KPNA2, RPL12, PFKP, YTHDC2, UBE2M, EXOC5, TCHP,
HNRNPC, RANGAP1, CNOT10, ARHGEF2, CDC27, KIT, DIDO1, RFX1, REEP1, SF3B4, ERAL1, GEMIN6, GTF3C1, PLRG1, GTF3C4, TRAP1, RABEP1, HNRNPF, VPS36, FAM53C, SCRIB, ARF5, RAE1, U2SURP, TBC1D1,
SNRPA1, TWF1, PTBP1, RPL8, PARP4, KIFBP, WAPL, COPS5, CDC25C, SEPTIN7, PPP1CA, SNRPE, GCN1, CPAP, U2AF2, ARAF, EPB41L3, HSPA8, WIZ, MSH2, KANSL1, TESK2, SIK2, RPL22, AFG2A,
CHERP, TUBGCP3, ADNP, DCAF7, MED12, PABPN1, RAPGEF6, ARF4, PRKDC, NCAPD2, SIPA1L3, EIF2D, RAN, BRD3, COPA, SH3RF3, EPHA5, KIF4A, ANAPC2, TUBGCP2, TBKBP1, RPL7A, CDC42, USP8, PPM1D,
SLK, EPHB4, GSK3A, CDK7, NCKAP5L, LIMA1, POT1, PRKCD, PSMD3, PRKAB1, LIMK1, CDC16, ANXA11, SRRM2, EEF1A1, MARK2, MDN1, ETV6, FERMT1, MOB1A, TRIM21, CCP110, RHOU, CEP72, UBL4A,
SPEG, EEFSEC, BCLAF1, PPP2R1A, YWHAB, PLEC, SMARCC2, YWHAZ, REEP4, NCKIPSD, DDX19B, PARD6A, MLH1, SMC3, TLN2, BLK, EIF2S3, MAP3K2, DDX1, KIF1C, FANCI, DHX15, RBMX, SH3PXD2A, DDB1,
RALGPS2, HUWE1, PRKCQ, DDX39B, CSPP1, ADAM28, MAPK3, DDX5, SF3B1, ARFIP1, DDX23, XRN2, OSBPL3, NIBAN2, PFKFB2, POLE, FGFR2, YES1, EIF4A2, KLC4, POLR2E, ECPAS, LSR, ACTG2, SMARCE1,
ANXA2, LARP1, ZNF326, DNAJA1, ILF2, PARP8, TRMT1L, CLP1, DOCK11, DENND4C, STAG1, RFX5, BZW2, KPNA1, RPL36, ENTR1, NACC1, SIK3, AURKA, SHC1, POGZ, CLINT1, SNAPC4, CEP170, OFD1,
TUBB1, ECT2, DOK2, EHD1, SMARCC1, RPL3, TJP2, ULK3, CTNNB1, PSMD1, COPG2, SIPA1L1, MYC, MACF1, CSNK1G2, DNM2, BRAF, IGF1R, HSPA12A, TBC1D22B, AP3B1, PAXIP1, ACTBL2, PTPN18, DIAPH1,
PLEKHA5, GSPT1, MAP2K1, TRIP11, EIF4E2, NIN, SAMD4A, ITGAV, PDHA1, RAC2, EBNA1BP2, SGK1, TYK2, RPS6KA3, PDCD6IP, TAF1, RUVBL1, COPB1, STAB1, ACTN4, RAD18, APBB1IP, WNK1, TRRAP, TMPO,
CUL1, STXBP4, MAPK1, POLR1C, SH3RF2, UBA5, PARD3, STK24, HIRA, SIPA1L2, DDX19A, CDK18, FRYL, SCYL2, PRKAA1, SNRPA, CPSF1, TAF12, MAPK6, RBM4, PDZD11, EPHB2, MARK4, PRPF19, FHOD1,
CWC15, ILK, TCP1, KIAA1671, RPS6KA1, EIF5B, POLR2A, SNRPD1, RXRB, MVP, WEE1, XPO6, YBX3, AFDN, KMT2D, HIPK1, RAB11FIP1, LMO7, SRSF11, JAK2, MLLT1, NUDC, POLD1, SF3A1, TBK1,
HNRNPA0, SSB, EPHB1, TBL1XR1, PKP3, CHD4, TIAL1, PALS1, TRIP12, ACTR2, RPS14, EXOC1, EIF2B4, RTKN, GTF3C2, DHX8, CDC73, COPG1, KLC1, RNF17, YEATS4, TNK2, RBM39, BAIAP2, STAM,
RAB11FIP2, SPTBN1, EFTUD2, WDR5, TUBB4B, EIF3H, FYTTD1, RPS6KA4, PCBP2, CCT2, HNRNPM, LIN7C, TTC28, TPX2, RAVER1, UBE2S, SMC2, GNA14, CCT8, RAF1, PRPF8, PDE4A, HSPA6, EIF3L, SNUPN,
TAF9, SRC, HSP90B1, PLEKHG1, YLPM1, CSNK2A1, DRG1, HNRNPH1, MAGED2, UCHL5, BID, SH3RF1, CHD8, BLM, PUM2, TSC2, TMOD3, HSPB1, LSM14A, SUPV3L1, PRCC, NR2F2, PSMD13, MPHOSPH9, IRS4,
FBXO25, YWHAG, NAT10, RBM45, APP, CDC42EP1, TBC1D5, HDAC1, PHLDB2

Gene list: PAK4
p21 protein (Cdc42/Rac)-activated kinase 4. PAK proteins, a family of serine/threonine p21-activating kinases, include PAK1, PAK2, PAK3 and PAK4. PAK proteins are critical effectors that link Rho GTPases to cytoskeleton reorganization and nuclear signaling. They serve as targets for the small GTP binding proteins Cdc42 and Rac and have been implicated in a wide range of biological activities. PAK4 interacts specifically with the GTP-bound form of Cdc42Hs and weakly activates the JNK family of MAP kinases. PAK4 is a mediator of filopodia formation and may play a role in the reorganization of the actin cytoskeleton. Multiple alternatively spliced transcript variants encoding distinct isoforms have been found for this gene. [provided by RefSeq, Jul 2008] (NCBI Entrez Gene Database, 10298)
Link: http://www.ncbi.nlm.nih.gov/gene/10298
